Organism: Homo sapiens
Source: Harmonizome dataset Kinase Library Serine Threonine Kinome Atlas
Set type: kinase
Association: substrate-kinase associations from high-thorughput phosphoproteomics data
Measurement: protein phosphorylation by PSPA

Genes (100):
- STK4 (serine/threonine kinase 4)
- ZDHHC8 (zDHHC palmitoyltransferase 8)
- PKP1 (plakophilin 1)
- TIRAP (TIR domain containing adaptor protein)
- CCDC88A (coiled-coil and HOOK domain protein 88A)
- BCAR3 (BCAR3 adaptor protein, NSP family member)
- SRSF7 (serine and arginine rich splicing factor 7)
- SRSF2 (serine and arginine rich splicing factor 2)
- ERBB2 (erb-b2 receptor tyrosine kinase 2)
- SHC1 (SHC adaptor protein 1)
- AHNAK (AHNAK nucleoprotein)
- MAP7D3 (MAP7 domain containing 3)
- UTP15 (UTP15 small subunit processome component)
- LRCH2 (leucine rich repeats and calponin homology domain containing 2)
- TRA2B (transformer 2 beta homolog)
- TRPV6 (transient receptor potential cation channel subfamily V member 6)
- ALYREF (Aly/REF export factor)
- CCDC85C (coiled-coil domain containing 85C)
- CNN1 (calponin 1)
- MSN (moesin)
- KSR1 (kinase suppressor of ras 1)
- KTN1 (kinectin 1)
- ARHGAP35 (Rho GTPase activating protein 35)
- LRCH1 (leucine rich repeats and calponin homology domain containing 1)
- RDX (radixin)
- FCGR2A (Fc gamma receptor IIa)
- FRK (fyn related Src family tyrosine kinase)
- MSH6 (mutS homolog 6)
- PACSIN2 (protein kinase C and casein kinase substrate in neurons 2)
- FRMD4B (FERM domain containing 4B)
- MYH2 (myosin heavy chain 2)
- MYH1 (myosin heavy chain 1)
- PHIP (PHIP subunit of CUL4-Ring ligase complex)
- ARVCF (ARVCF delta catenin family member)
- PI4KA (phosphatidylinositol 4-kinase alpha)
- GIPC1 (GIPC PDZ domain containing family member 1)
- ARHGAP18 (Rho GTPase activating protein 18)
- POLR1G (RNA polymerase I subunit G)
- CASKIN2 (CASK interacting protein 2)
- PA2G4 (proliferation-associated 2G4)
- MSX2 (msh homeobox 2)
- PRKCD (protein kinase C delta)
- SYK (spleen associated tyrosine kinase)
- PLEKHA5 (pleckstrin homology domain containing A5)
- PLEKHA7 (pleckstrin homology domain containing A7)
- MYH13 (myosin heavy chain 13)
- SLC12A5 (solute carrier family 12 member 5)
- STK26 (serine/threonine kinase 26)
- SOCS6 (suppressor of cytokine signaling 6)
- GIPC3 (GIPC PDZ domain containing family member 3)
- SYT6 (synaptotagmin 6)
- CBX3 (chromobox 3)
- DOCK10 (dedicator of cytokinesis 10)
- AFAP1L1 (actin filament associated protein 1 like 1)
- BAIAP2L1 (BAR/IMD domain containing adaptor protein 2 like 1)
- RPL4 (ribosomal protein L4)
- RPL7 (ribosomal protein L7)
- DKC1 (dyskerin pseudouridine synthase 1)
- MAP3K11 (mitogen-activated protein kinase kinase kinase 11)
- PNP (purine nucleoside phosphorylase)
- TAMALIN (trafficking regulator and scaffold protein tamalin)
- RICTOR (RPTOR independent companion of MTOR complex 2)
- DOCK7 (dedicator of cytokinesis 7)
- PLD2 (phospholipase D2)
- GSDME (gasdermin E)
- ADAM10 (ADAM metallopeptidase domain 10)
- ADCY2 (adenylate cyclase 2)
- RASA1 (RAS p21 protein activator 1)
- EZR (ezrin)
- TPD52L2 (TPD52 like 2)
- AGPS (alkylglycerone phosphate synthase)
- CYTH3 (cytohesin 3)
- CYTH2 (cytohesin 2)
- SCN1A (sodium voltage-gated channel alpha subunit 1)
- LMNA (lamin A/C)
- NUFIP2 (nuclear FMR1 interacting protein 2)
- KIF14 (kinesin family member 14)
- MAP4K3 (mitogen-activated protein kinase kinase kinase kinase 3)
- MAP4K2 (mitogen-activated protein kinase kinase kinase kinase 2)
- MAP3K7 (mitogen-activated protein kinase kinase kinase 7)
- TLN2 (talin 2)
- FTSJ1 (FtsJ RNA 2'-O-methyltransferase 1)
- MYL9 (myosin light chain 9)
- ATG4B (autophagy related 4B cysteine peptidase)
- RAPH1 (Ras association (RalGDS/AF-6) and pleckstrin homology domains 1)
- STX4 (syntaxin 4)
- PAPSS2 (3'-phosphoadenosine 5'-phosphosulfate synthase 2)
- BRAF (B-Raf proto-oncogene, serine/threonine kinase)
- TTF1 (transcription termination factor 1)
- NHERF1 (NHERF family PDZ scaffold protein 1)
- RASGEF1A (RasGEF domain family member 1A)
- LIG3 (DNA ligase 3)
- PDCD11 (programmed cell death 11)
- CARD9 (caspase recruitment domain family member 9)
- JUP (junction plakoglobin)
- CTNND1 (catenin delta 1)
- LIMK2 (LIM domain kinase 2)
- CGN (cingulin)
- CASR (calcium sensing receptor)
- STK3 (serine/threonine kinase 3)

Gene list: MYO3A
myosin IIIA. The protein encoded by this gene belongs to the myosin superfamily. Myosins are actin-dependent motor proteins and are categorized into conventional myosins (class II) and unconventional myosins (classes I and III through XV) based on their variable C-terminal cargo-binding domains. Class III myosins, such as this one, have a kinase domain N-terminal to the conserved N-terminal motor domains and are expressed in photoreceptors. The protein encoded by this gene plays an important role in hearing in humans. Three different recessive, loss of function mutations in the encoded protein have been shown to cause nonsyndromic progressive hearing loss. Expression of this gene is highly restricted, with the strongest expression in retina and cochlea. [provided by RefSeq, Jul 2008] (NCBI Entrez Gene Database, 53904)
